Compounds and their targets, Probes & Drugs
Organism: Homo sapiens

PD242048: DYRK1A (biochemical pActivity 5.89)
PD227204: DYRK1A (biochemical pActivity 5.9)
PD233323: DYRK1A (biochemical pActivity 5.9); MAPT (biochemical pActivity 4.6)
PD241526: DYRK1A (biochemical pActivity 5.96)
PMID28766366-Compound-Scheme15-3: DYRK1A (biochemical pActivity 6.16)
PD242357: DYRK1A (biochemical pActivity 6.17)
PMID28766366-Compound-Scheme15-2: DYRK1A (biochemical pActivity 6.25)
WAY-645869: DYRK1A (biochemical pActivity 6.26); AMPC (biochemical pActivity 4.2)
PD134313: DYRK1A (biochemical pActivity 6.28); CLK1 (biochemical pActivity 7.35)
PD084362: DYRK1A (biochemical pActivity 6.34); CLK1 (biochemical pActivity 7.39)
PD120904: DYRK1A (biochemical pActivity 6.7); CLK1 (biochemical pActivity 7.22); DYRK1B (biochemical pActivity 7.0)
PD241993: DYRK1A (biochemical pActivity 6.9)
ML280: DYRK1A (biochemical pActivity 6.9); KMT2A (biochemical pActivity 4.62); MEN1 (biochemical pActivity 4.62)
CMPDA: DYRK1A (biochemical pActivity 7.07; cellular pActivity 5.7); DYRK1B (biochemical pActivity 6.19; cellular pActivity 5.75)
Dyrk1A-IN-13: DYRK1A (biochemical pActivity 7.39); DYRK1B (cellular pActivity 7.11)
PD128263: DYRK1A (biochemical pActivity 7.43); CLK2 (biochemical pActivity 8.15)
LMTK3-IN-1: DYRK1A (biochemical pActivity 7.62; cellular pActivity 7.34)
REBECCAMYCIN: DYRK1A (biochemical pActivity 7.72)
PD083310: DYRK1A (biochemical pActivity 8.22)
PMID28766366-Compound-Scheme11: DYRK1A (biochemical pActivity 8.52)
PMID28766366-Compound-Scheme9EHT3356: DYRK1A (biochemical pActivity 9.01); DYRK1B (biochemical pActivity 8.55)
PD242806: DYRK1A (cellular pActivity 3.27)
BENZIMIDAZOLE: DYRK1A (inhibitor)
compound 2-2c [PMID: 32003560]: DYRK1A (inhibitor; biochemical pActivity 7.6)
GNF2133: DYRK1A (inhibitor; biochemical pActivity 8.21; cellular pActivity 8.21)
WO2013026806C72: DYRK1A (inhibitor; biochemical pActivity 9.66); DYRK1B (inhibitor; biochemical pActivity 9.55)
RIDAFOROLIMUS: DYRK1B (biochemical pActivity 5.9); MTOR (inhibitor; biochemical pActivity 9.7; drug target)
Mirk-IN-1: DYRK1B (biochemical pActivity 7.17); DYRK1A (biochemical pActivity 7.66)
DYRKs-IN-1 (hydrochloride): DYRK1B (biochemical pActivity 8.1); DYRK1A (biochemical pActivity 8.3)
AZ-Dyrk1B-33: DYRK1B (biochemical pActivity 8.15; cellular pActivity 6.71); CDK2 (cellular pActivity 4.25)
PMID28766366-Compound-Scheme9EHT6840: DYRK1B (biochemical pActivity 8.79); DYRK1A (biochemical pActivity 9.0)
PMID28766366-Compound-Scheme9EHT9851: DYRK1B (biochemical pActivity 8.97); DYRK1A (biochemical pActivity 9.03)
PD128414: DYRK2 (biochemical pActivity 5.85); DYRK1A (biochemical pActivity 6.3); DYRK3 (biochemical pActivity 5.66)
PD008363: E (biochemical pActivity 4.0)
NSC1538: E (biochemical pActivity 4.14)
ETHYLBENZENE: E (biochemical pActivity 4.17); TP53 (biochemical pActivity 8.2)
Propylbenzene: E (biochemical pActivity 4.75)
BUTYLBENZYL: E (biochemical pActivity 4.85)
P-NITROPHENOL: E (biochemical pActivity 5.52)
PD195580: E (covalent)
